Organism: Schizosaccharomyces pombe
Source: Gene Ontology annotations
Aspect: biological process
Evidence codes: IEA electronic annotation

Genes annotated directly (1):
- scd2 (Cdc42 GTPase complex scaffold subunit Scd2): involved in, IEA

Further genes annotated to more specific terms (75):
- apc11 (anaphase-promoting complex ubiquitin -protein ligase E3 subunit Apc11)
- apc5 (anaphase-promoting complex platform subcomplex scaffold TPR subunit Apc5)
- ark1 (aurora kinase)
- atf1 (Atf-CREB family transcription factor Atf1)
- bub3 (mitotic spindle checkpoint WD repeat protein Bub3)
- ccq1 (shelterin complex HEAT repeat subunit Ccq1)
- cdc11 (SIN component scaffold protein cdc11)
- cdc2 (cyclin-dependent protein kinase Cdk1/Cdc2)
- cdc42 (Rho family GTPase Cdc42)
- cdc7 (serine/threonine protein kinase SIN pathway Cdc7)
- cdk11 (Cdk11-cyclinL compex kinase subunit Cdk11)
- cek1 (serine/threonine protein kinase Cek1)
- ckb1 (CK2 family regulatory subunit Ckb1)
- cki1 (serine/threonine protein kinase (CK1 family) Cki1)
- cki2 (serine/threonine protein kinase (CK1 family) Cki2)
- cki3 (serine/threonine protein kinase (CK1 family) Cki3)
- clp1 (Cdc14 family protein phosphatase Clp1)
- cut12 (protein Cut12)
- cut23 (anaphase-promoting complex TPR lobe subcomplex subunit Apc8)
- cut9 (anaphase-promoting complex TPR lobe subcomplex subunit Cut9/Apc6)
- dis2 (type 1 serine/threonine-protein phosphatase catalytic subunit Dis2)
- dma1 (mitotic spindle checkpoint ubiquitin ligase Dma1)
- dnt1 (nucleolar protein Dnt1)
- etd1 (Spg1-binding protein Etd1)
- gap1 (GTPase-activating protein Gap1)
- gef1 (RhoGEF for Cdc42 (Gef1))
- gsk3 (serine/threonine protein kinase Gsk3)
- hhp1 (serine/threonine protein kinase (CK1 family) Hhp1)
- hhp2 (serine/threonine protein kinase (CK1 family) Hhp2)
- ipp1 (inorganic pyrophosphatase)
- jmj1 (histone demethylase Jmj1)
- klp5 (kinesin-8 family plus-end directed microtubule motor Klp5)
- klp6 (kinesin-8 family plus-end directed microtubule motor Klp6)
- lcp1 (cyclin L family cyclin)
- mek1 (meiosis-specific serine/threonine protein kinase)
- mob1 (Sid2-Mob1 kinase complex regulatory subunit Mob1)
- mst1 (histone acetyltransferase, KAT5 family Mst1)
- par1 (serine/threonine protein phosphatase PP2A regulatory subunit B-56 Par1)
- par2 (serine/threonine protein phosphatase PP2A regulatory subunit B-56 Par2)
- pdk1 (serine/threonine protein kinase Ppk21/Pdk1)
- pka1 (cAMP-dependent protein kinase catalytic subunit Pka1)
- plo1 (Polo kinase Plo1)
- pot1 (shelterin complex subunit Pot1)
- poz1 (protein Poz1)
- ppb1 (calcium-dependent serine/threonine protein phosphatase calcineurin catalytic subunit Ppb1)
- pph3 (serine/threonine protein phosphatase)
- ppk29 (Ark1/Prk1 family protein kinase Ppk29)
- ppk30 (Ark1/Prk1 family protein kinase Ppk30)
- ppk38 (Ark1/Prk1 family protein kinase Ppk38)
- ptc4 (mitochondrial serine/threonine protein phosphatase PP2C catalytic subunit Ptc4)
- rap1 (telomere-binding protein Rap1)
- ras1 (GTPase Ras1)
- rga7 (Rho-type GTPase-activating protein Rga7)
- rgf3 (RhoGEF for Rho1, Rgf3)
- rho1 (Rho family GTPase Rho1)
- rho5 (Rho family GTPase Rho5)
- rim1 (single-strand DNA-binding protein Rim1)
- rpt4 (proteasome regulatory subunit Rpt4)
- scd1 (RhoGEF Scd1)
- sds22 (serine/threonine protein phosphatase PP1 regulatory subunit Sds22)
- sds23 (protein sds23)
- shk1 (PAK-like kinase Shk1)
- sid2 (serine/threonine protein kinase (NDR family) Sid2)
- spc7 (outer kinetochore KNL network protein, KNL-1 family member, blinkin, Spc7)
- spg1 (GTPase Spg1)
- SPOM_SPBC32F12.07C (MARCH family ubiquitin-protein ligase E3)
- ssu72 (RNA polymerase II CTD phosphatase Ssu72)
- sty1 (mitogen-activated protein kinase Sty1)
- sub1 (transcription coactivator PC4)
- taz1 (telomere length regulator)
- tpz1 (telomere-protecting protein)
- ubc11 (ubiquitin-conjugating enzyme E2-C Ubc11)
- ubc4 (ubiquitin-conjugating enzyme Ubc4)
- wis1 (mitogen-activated protein kinase kinase Wis1)
- ypt7 (GTPase Ypt7)

GO term: positive regulation of cellular component organization
Any process that activates or increases the frequency, rate or extent of a process involved in the formation, arrangement of constituent parts, or disassembly of cell structures, including the plasma membrane and any external encapsulating structures such as the cell wall and cell envelope.
Identifier: GO:0051130
Synonyms: positive regulation of cell organisation; up regulation of cell organization; up-regulation of cell organization; upregulation of cell organization
Parent terms: is a positive regulation of cellular process; is a regulation of cellular component organization
Regulates: positively regulates cellular component organization
Child terms with annotated genes: positive regulation of organelle organization (48); positive regulation of protein-containing complex assembly (7); positive regulation of cell projection organization (5); positive regulation of protein-containing complex disassembly (4); positive regulation of endocytosis (12); positive regulation of cell septum assembly (9); positive regulation of supramolecular fiber organization (1); positive regulation of ascospore-type prospore membrane formation (1)
